Organism: Homo sapiens
Source: Enrichr
Each entry lists genes mapped to variants associated with a trait.

MS AND HDL LEVELS (PLEIOTROPY): SLC15A2, SYK, UBASH3B, PLCL2, PVR, CMC1, S1PR1
CHRONIC OBSTRUCTIVE PULMONARY DISEASE (SEVERE): FAM13A, TGFB2, MMP12, CHRNA3, HHIP, RIN3
LYSOPHOSPHATIDYLCHOLINE LEVELS: MAF, ROCK1, COL26A1, FADS2, DDX43, SYT1
TREATMENT RESISTANT DEPRESSION: PCNT, METTL2B, HIVEP3, KRTAP13-1, PTCHD1, SLIT3, CCSER1, WDR64
PERCEIVED SWEETNESS OF SUCROSE: WNK2, UBL3, XYLT1, PHACTR2, NCALD, GRB14
CEREBELLUM WHITE MATTER VOLUME: RBFOX1, GPR158, EPB41L2, IFNAR2, ZNF292, LRP1B, SGIP1
HEARING LOSS IN NOISE EXPOSURE: GALNT17, VIPR2, AUTS2, NUCLEOLIN, PTPRN2, DYNC2I1, NCAPG2, ESYT2
TB-LM OR TBLH-BMD (PLEIOTROPY): WNT4, CPED1, GID4, SREBF1, WNT16, TOM1L2
MEAN DIAMETER OF HDL PARTICLES: CTIF, ACAA2, MYO5B, LIPG, SYS1
ERYTHROCYTE SEDIMENTATION RATE: RSRP1, MACO1, TMEM50A, CR1L, CR1
BIOMEDICAL QUANTITATIVE TRAITS: CD46, ATP2B1, FTO, FAM3C, HECTD4
HYPERACTIVE-IMPULSIVE SYMPTOMS: DMRT2, OXER1, MEIS2, LPL, GRIK1
CARDIAC STRUCTURE AND FUNCTION: GRID1, WWOX, CEP85L, SLC25A46, PLN, SLC35F1
RECALCITRANT ATOPIC DERMATITIS: THEMIS, GATA3, PCDH9, SCAPER, NBAS
VISCERAL ADIPOSE TISSUE VOLUME: CEBPA, IQCN, CDCA2, IP6K1, RPGRIP1L
CISPLATIN-INDUCED OTOTOXICITY: OSBPL5, FAM167A, FAF2, POU6F1, WFS1, ST6GALNAC5
BLOND VS NON-BLOND HAIR COLOR: SLC24A4, IRF4, KITLG, TPCN2, OCA2, HERC2
MEDICATION USE (SALICYLIC ACID AND DERIVATIVES): LPA, HLA-B, LDLR, PSRC1, ABO, ZPR1, APOE
GAMMA GLUTAMYL TRANSPEPTIDASE: GGT1, TBL2, HNF1A, LRRC75B, HECTD4, MYL2, ZNF827
BODY MASS INDEX IN ASTHMATICS: CPS1, P2RY2, PRKCQ, LPIN2, STARD13, SLC24A2
BP MEASUREMENT (HIGH SODIUM AND POTASSIUM INTERVENTION): SALL1, ARL4C, CDCA7, ARSJ, IRAK1BP1, APOH
CALLOUS-UNEMOTIONAL BEHAVIOUR: TGFBR1, SEC61B, ALG2, LRRN1, PARP8
SYSTOLIC BP CHANGE TRAJECTORY: ATOX1, GABBR2, NAGLU, MYOCD, OGDH, PDXK, PLEKHA7
ISOVOLUMETRIC RELAXATION TIME: MCTP1, NRXN1, DENND3, SLC30A5, TRIM31
PREVALENT ATRIAL FIBRILLATION: NEURL1, PKP2, PRRX1, ZFHX3, KCNN3, PITX2
CYTOKINE LEVELS: ZFPM2, VEGFA, SERPINE2, JMJD1C, PCSK6, VLDLR
DIFFUSE LARGE B CELL LYMPHOMA: CD86, ITSN2, MYC, HLA-B, EXOC2, NCOA1, ARAP3
VOGT-KOYANAGI-HARADA SYNDROME: HLA-DRA, ZNF365, HLA-DRB5, EGR2, IL23R, HLA-DRB1, ADO, HLA-DQA1
BASAL METABOLIC RATE VARIANCE: ZKSCAN4, FTO, BDNF, MC4R, GOLGA3
LETTER-NUMBER SPAN REORDERING: CLSTN2, NEB, SORCS2, TSPAN19, KANSL2, HSD17B3, FOXK2
ATORVASTATIN-INDUCED MYOPATHY: ADCY2, ZNF536, ZNF676, ZNF257, PPP1R14C, GARRE1
INTERTROCHANTERIC REGION SIZE: ERC2, GDF5, TBX4, SOX9, COL11A1
MYELOPEROXIDASE-DNA COMPLEXES: ATP13A5, CATSPERB, KIF26B, LARS2, CDK19
MEDIAL THALAMIC NUCLEI VOLUME: AMZ1, BCL11B, GNA12, GMNC, NUAK1
MARGINAL ZONE LYMPHOMA OR MS: ZMIZ1, IL2RA, VMP1, NCOA5, ZBTB46
RESPONSE TO METFORMIN (IC50): STX1B, MID1IP1, ZNF668, SH3TC1, POLD3, STX4, GOLIM4
HEPATITIS B VACCINE RESPONSE: HLA-DPB1, HLA-DRA, BTNL2, HLA-DRB1, TSBP1
PERCENT MAMMOGRAPHIC DENSITY: PLA2G6, TBX5, TMEM184B, ZNF365, TBX3, PRDM6
NUMBER OF CHILDREN EVER BORN: FBXL17, SLC27A3, GATAD2B, AFF3, EFNA5
WORD READING: NOS1AP, HSF2, DAZAP1, NLRP3, SORL1, PRKCH

Collection: GWAS Catalog 2025
